# 2,4-dienoyl-CoA reductase (NADPH) activity

Organism: Homo sapiens
Source: Gene Ontology annotations
Aspect: molecular function
Evidence codes: IBA biological aspect of ancestor; IDA direct assay; IEA electronic annotation

Catalysis of the reactions: a 4,5-saturated-(2E)-enoyl-CoA + NADP+ = a (2E,4E)-dienoyl-CoA + H+ + NADPH, and a (2E,4Z)-dienoyl-CoA + H+ + NADPH = a 4,5-saturated-(2E)-enoyl-CoA + NADP+.

Genes annotated directly (2):
- DECR1 (2,4-dienoyl-CoA reductase 1): enables, IDA PMID:15531764; IBA
- DECR2 (2,4-dienoyl-CoA reductase 2): enables, IDA PMID:11514237; IEA; IBA

Shown not to apply (1):
- PECR (peroxisomal trans-2-enoyl-CoA reductase): enables, IDA PMID:11669066

Identifier: GO:0008670
Parent terms: is a oxidoreductase activity, acting on the CH-CH group of donors, NAD or NADP as acceptor
